# chemokine (C-C motif) ligand 19 binding

Organism: Macaca mulatta
Source: Gene Ontology annotations
Aspect: molecular function
Evidence codes: IBA biological aspect of ancestor; IEA electronic annotation

Binding to chemokine (C-C motif) ligand 19.

Genes annotated directly (1):
- CCR7 (C-C motif chemokine receptor 7): enables, IBA; IEA

Identifier: GO:0035757
Synonyms: CCL19 binding
Parent terms: is a C-C chemokine binding
